cyclic nucleotide transport
Sus scrofa, Gene Ontology annotations

The directed movement of a cyclic nucleotide, any nucleotide in which phosphate group is in diester linkage to two positions on the sugar residue, into, out of or within a cell.

Identifier: GO:0070729
Parent terms: is a nucleotide transport
Child terms with annotated genes: cAMP transport (1); cGMP transport (1); cyclic-GMP-AMP transmembrane import across plasma membrane (5)
Aspect: biological process
Evidence codes: IEA electronic annotation

Genes annotated directly (1):
- ABCC1 (ATP binding cassette subfamily C member 1): involved in, IEA

Further genes annotated to more specific terms (6):
LRRC8E, LRRC8B, LRRC8A, SHOC2, ABCC5, LRRC8C
